Organism: Mus musculus
Source: MSigDB 2026.2.Mm, Mammalian Phenotype Ontology

Members (6):
- Crhr1 (corticotropin releasing hormone receptor 1)
- Mc2r (melanocortin 2 receptor)
- Tbx19 (T-box 19)
- Polb (polymerase (DNA directed), beta)
- Pbx1 (pre B cell leukemia homeobox 1)
- Acd (adrenocortical dysplasia)

Gene set: MP_ADRENAL_GLAND_HYPOPLASIA
decrease in the number of normal cells in normal arrangement in the adrenal gland, typically resulting in decreased size
Exact source: MP:0000640
